Disease: Leukocytosis
Species: Rattus norvegicus
Database: Rat Genome Database disease ontology annotations
Description: A transient increase in the number of leukocytes in a body fluid.
Identifier: DOID:9001039
Synonyms: Pleocytosis
Parent terms: is a Pathologic Processes; is a leukocyte disease
Child terms with annotated genes: immunodeficiency 100 (1); Leukemoid Reaction (1); Lymphocytosis (12); Monocytosis (2); Neutrophilia (2)
Evidence codes: IDA direct assay; IMP mutant phenotype; ISO sequence orthology

Genes annotated directly (12):
- Apc (APC regulator of WNT signaling pathway): ISO from CTD PMID:27725143
- Csf3 (colony stimulating factor 3): ISO PMID:18756972
- Csf3r (colony stimulating factor 3 receptor): ISO from CTD PMID:19620628
- Flt3 (Fms related receptor tyrosine kinase 3): ISO from CTD PMID:27099147
- Il1b (interleukin 1 beta): ISO PMID:1581467; ISO from CTD PMID:1884014; ISO PMID:19633061
- Il1rn (interleukin 1 receptor antagonist): ISO PMID:10085034
- Itga4 (integrin subunit alpha 4): IMP PMID:12626659
- Kng2 (kininogen 2): IDA PMID:5116037
- Kras (KRAS proto-oncogene, GTPase): ISO from CTD PMID:27725143
- Npy5r (neuropeptide Y receptor Y5): IDA PMID:12417430
- Nras (NRAS proto-oncogene, GTPase): ISO from ClinVar PMID:19681119; ISO from CTD PMID:27725143
- Tnfrsf1a (TNF receptor superfamily member 1A): ISO from ClinVar PMID:11443543

Further genes annotated to more specific terms (17):
- Tet2 (tet methylcytosine dioxygenase 2)
- Oas1a (2'-5' oligoadenylate synthetase 1A)
- Notch2 (notch receptor 2)
- Dazap1 (DAZ associated protein 1)
- Slc35a5 (solute carrier family 35, member A5)
- Sec14l1 (SEC14-like lipid binding 1)
- Vmp1 (vacuole membrane protein 1)
- Ptafr (platelet-activating factor receptor)
- Amz2 (archaelysin family metallopeptidase 2)
- Klhl6 (kelch-like family member 6)
- Slc35a2 (solute carrier family 35 member A2)
- Gata1 (GATA binding protein 1)
- Tmed9 (transmembrane p24 trafficking protein 9)
- Card11 (caspase recruitment domain family, member 11)
- Fcnb (ficolin B)
- Sp4 (Sp4 transcription factor)
- Rapgef1 (Rap guanine nucleotide exchange factor 1)
